# CHEMBL35571

Organism: Homo sapiens
Source: Probes & Drugs

Targets (5):
- GABRA3 (gamma-aminobutyric acid type A receptor subunit alpha3): cellular pActivity 6.07
- GABRA4 (gamma-aminobutyric acid type A receptor subunit alpha4): cellular pActivity 5.81
- GABRA5 (gamma-aminobutyric acid type A receptor subunit alpha5): cellular pActivity 7.82
- GABRB3 (gamma-aminobutyric acid type A receptor subunit beta3): cellular pActivity 6.07
- GABRG2 (gamma-aminobutyric acid type A receptor subunit gamma2): cellular pActivity 6.07
